Disease: spastic ataxia 8
Species: Rattus norvegicus
Database: Alliance of Genome Resources disease annotations
Description: A spastic ataxia that is characterized by onset of primarily motor dysfunction within the first year of life and that has material basis in homozygous mutation in the NKX6-2 gene on chromosome 8q21.
Identifier: DOID:0080252
Synonyms: NKX6-2-RELATED CONDITION; NKX6-2-RELATED DISORDERS; spastic ataxia 8, autosomal recessive, with hypomyelinating leukodystrophy; SPAX8
Parent terms: is a autosomal recessive disease; is a spastic ataxia; is a leukodystrophy
Evidence codes: IEA electronic annotation

Associated genes (1):
- Nkx6-2 (NK6 homeobox 2): implicated via orthology, IEA based on NKX6-2 (Hsa)
